Transcription factor: ZNF48 (zinc finger protein 48)
Species: Homo sapiens
Database: ChEA3 tissue library, muscle
Content: genes co-expressed with the factor in samples of this tissue

Co-expressed genes (300):
MACROH2A2 STRN4 TSEN54 DHRS13 PRKCZ ISYNA1 DIPK1B GATA4 AKIRIN1 SALL2 SOX12 PDXP CACFD1 EZR TRIM28 EPHB3 MGAT3 CHST10 WDR6 TPRN DDR1 MAGEF1 FBXL19 CGNL1 LRFN1
MEX3A COQ8B RASL11B LYPLA2 CYTH2 HES4 TMEM185A TGIF2 CSK ZCCHC3 NAT14 CCNJL BAK1 SMARCB1 ATP1A1 KLHDC8B SHROOM2 GCK LLGL2 MIR1915HG FAM241B NECTIN2 MMP15 BCAR1 CPSF1
CBX4 CDH2 KCNH2 PRMT6 RASSF7 DHX30 PTDSS2 CELSR1 PAK4 AGRN PTH1R KIF26B TLNRD1 PPP1R26 ERBB2 PAFAH1B3 SPINDOC HIC2 CADM4 MYL7 MARCKSL1 RHOT2 CHD4 RBM10 LRATD2
AGAP3 EMILIN2 CAMSAP3 COL18A1 OGDHL IGSF3 SIPA1L2 PFKP TRIM24 RP11-554D14.2 DVL2 DLG3 TEDC2 CENPVL1 RP11-141O19.1 KRT8 CD2BP2 PATZ1 NIPSNAP1 ZC4H2 SREBF2 DPYSL4 PYGO2 JUP DNAJC6
PIGQ NONO IGF2BP1 ABCG4 B3GALT6 LSR TRIM27 LAPTM4B SLC25A6 CIAPIN1 SACK1H SMIM1 ARHGAP39 GATA5 PACS1 VANGL2 HK1 PITPNM1 ERF NCKIPSD ARMCX6 SCAMP5 DCAF7 TMEM125 SMAD6
SMO SENP3 FLOT2 RBM15B POGK TLE6 BRSK1 SMG5 APOE NINL CIB2 MYCN PALM2AKAP2 TSPYL4 CMTM4 NISCH PCDH7 ZNF428 NME4 TPM1 TMC6 NKX2-6 DBN1 LLGL1 ATXN7L3
HNRNPA0 EID2 SLC4A2 TRIM11 ADGRB2 NELFE HAPLN4 GATA6 WLS SF3B2 SLC25A39 TMEM141 XKR8 PGAP6 KCTD17 CHMP4C DNAL4 SAMD10 TEAD3 SIX5 FZD2 PITPNA ACP2 SLC25A5 NAA40
ZBTB12 PGAM1 CYFIP2 SEPTIN5 BEX4 CCDC8 KRT18 RTL6 UNC119 NT5C PPP6R1 USP5 EPOR PRRC2A ARHGAP1 PLPPR3 MYBPC3 TEAD2 JPH3 ZNF219 SMARCA4 PHF23 EDC4 APBB1 PYGB
ZNF629 NT5C3B GID8 FAM169A CENPVL3 WDR18 MAGED2 MED22 FZD8 CBX2 PPP2R1A FBH1 ZMYM3 LRFN4 ZNF512B SOX4 SGPL1 ARID3A MIEF1 PKP2 MEGF8 PLD3 ZFYVE27 TMEM198 FAM131C
LAMA5 MGAT5 KCTD15 MRPL28 HMGB3 SLC22A17 SUPT5H SLC19A1 MTCH1 HACL2 PUF60 PBX2 CKB LRRC1 PNMA1 SESN2 ZBTB22 SRC LRRC41 TARBP2 C1orf226 PCDHB2 HDHD3 CSRP2 TM6SF2
MCM3 SYNGR3 DGCR2 PCDHA12 XPR1 LDHB EFNA4 SPSB4 NUDT16L1 NELFA PHF24 JPT2 SSBP3 CMTM3 RAC3 VASH1 RPS6KA1 CRIP2 GRID1 PRXL2B PHF21B SMIM10L2B LMO4 KRABD3 CLDN6
GALE CASKIN1 ZFPM1 ZBTB9 CMTM5 PIGS EHMT2 MACROH2A1 FBN2 WWC1 POPDC2 ATP6AP1 SH3GL3 NXPH2 KCNMB4 TUBB ETV1 GPR143 CERK SLC66A1 ARHGAP42 GIPC1 NSMF MYRF IRF2BPL
